Transcription factor: POU3F1 (POU class 3 homeobox 1)
Species: Homo sapiens
Database: ChEA3 tissue library, hematopoietic
Content: genes co-expressed with the factor in samples of this tissue

Co-expressed genes (300):
TRAJ31, IRF2BP1, TRAV38-1, TRAV14DV4, LL22NC03-23C6.15, MTHFD2P3, BNIP3P3, RP11-72I18.1, OR1AC1P, RP11-377H23.1, RPS21P8, AC152010.1, OR5M3, OR10Q2P, OR5B2, SSX19P, OTX2P1, CTA-221G9.10, RP11-347H15.1, RP11-440D17.1, CYP2C61P, RP11-72M10.7, RPS26P45, RP1-321E8.5, RP11-815D16.1,
RP11-172C16.5, RP11-147B8.2, SMARCE1P1, RP11-61D1.2, RP4-800O15.3, RP11-139E19.2, TRBV12-4, GPR152, RP11-158N24.1, LSP1P3, RP1-191J18.65, CT47A7, OR4A47, RP5-1128N12.2, UBTFL5, MTCO3P15, SERPINA4, ABCA12, KRT18P20, KRT16P6, BOD1P1, RP11-72J9.1, RCAN2, OSBPL9P2, RP11-383G10.1,
OR2A12, EGLN1P1, UBE2V1P9, IGLV10-67, RGS21, OR7G1, POLR2M, IFNA2, CTD-2146O16.1, OR6E1P, PDIA3P2, CTC-327F10.1, RP11-393N21.1, MTND4P7, AC018442.1, JTB, RABEPKP1, RP11-547L9.1, CARS1P2, MLLT10, RP11-609L3.1, CIDEA, FBXO38, RP11-586E1.1, TRAJ49,
SNX19P2, RP11-1217F2.1, AGAP13P, MRPL15P1, MYMK, RP11-440D17.6, RP11-151G12.2, PPP1R12BP2, RP11-30K9.7, MMP10, DNAJB8, CTD-2104P17.1, PABPC1P6, FOXI2, CFAP53P1, LMO1, OR2Y1, CARD11, POLH, OSBPL9, FAM131C, BATF, OR56B4, OR5D3, RPL17P50,
IL32, MCF2L, CTC-505O3.1, TAP2, IGLVIV-66-1, GPCPD1, CTD-3018O17.6, RP11-1021O19.2, NR2E1, OR5AK2, CEACAM18, GPR35, RP11-193H5.7, RP11-5A11.1, MIIP, RP11-72M10.8, RPL23AP94, BCRP7, CTSH, SRMS, GLMP, SETD1B, ASS1P9, SNX19P3, ARF4P3,
SPATA46, C3orf36, DIAPH2, TRAJ58, RP11-347C12.8, RP11-395I6.1, TNPO1P3, IFNA4, NLRP4, PDE6C, TRAJ57, OR10P1, EIF4A2P5, RP11-189G24.2, GRIK3, AC092570.4, RAPGEF1, FBXO2, RP1-151B14.9, RP11-746M1.2, SNX20, ZSCAN26, FN3KRP, ABHD17AP1, RP11-366M4.19,
AC008984.5, RP11-876N24.1, SIT1, SGF29, RP11-330L19.1, TRAF4, AARSD1, VOPP1, PSORS1C1, CHIC1, ASS1P1, MROH3P, IGHM, OR10G9, MBIP, IKZF3, KISS1R, CAMSAP3, MSH5-SAPCD1, OR7H1P, TM4SF4, COMTD1, TRIM48, DEFB106A, CYP2S1,
PRR20A, PRR20B, PRR20D, PRR20E, SOX21, LINGO1, RP11-427E4.1, RP11-275N1.3, DUSP9, TRAJ61, HMGN4, SPO11, RP1-172N19.1, SBF1, AMDHD2, TRAJ1, ZMIZ2, GUCY2EP, RASSF10, TRAJ56, FBN3, GZMH, AC007322.1, PABPC1P13, TRAJ7,
NELFB, AK3P4, PPP1R14B, CHLSN, OTX2, RP11-397D21.1, LAMA5, BLK, RP6-166C19.14, FAM13C, TRAJ59, PRR20C, RP11-428P16.2, RP11-176H8.1, LRRC42, KLHL17, OR4A48P, SPTBN5, CREM, GOLGA2P7, CD79A, FSCN2, XCL2, RP11-215C7.3, MED9,
JAK2, LCMT1, ABCA7, CD19, RP5-1189B24.1, PKD1, LOC100421166, PAX5, FCRLA, EMILIN3, CICP22, RP13-672B3.5, RP11-953B20.2, C19orf25, ECD, SLC17A2, SSTR3, C2CD4C, RP11-395A23.1, IGHVII-22-1, MS4A1, GOLGA7B, KRT8P23, C4BPB, SRRT,
GUSBP10, TRAC, SOX14, DIRC1, SOX2, FAM53B, FCMR, TRDV3, FCER2, SH3GLB2, CDC42BPG, HMGCL, HNRNPCL1, ODF1, EXOC7, ZFP36L1, TMEM259, INTS1, RPS2P6, MTCYBP17, LOC440461, HIP1R, YPEL5P3, ITPR3, AC110299.5,
CORO1B, IGSF3, CYTH1, POU5F1, TEAD2, GDPD5, TNFSF11, EEIG1, TP53I13, HLA-G, SEPTIN9, VAV2, TMEM54, SPOCK2, IZUMO4, RNF139, RP5-1155K23.4, ZFYVE9P2, MMP23B, TP73, ITIH3, TAF7L, EEF1A2, CXCR5, RP3-467N11.2
